Gene list: H1FX
Species: Homo sapiens
Database: Enrichr library Enrichr Submissions TF-Gene Coocurrence
Set type: genes that most often occur with a transcription factor in gene lists submitted by users
Resource: http://amp.pharm.mssm.edu/Enrichr

Genes (299):
ABCB1, ACTB, ACTG1, ACTN1, AHNAK, ALDOA, ANLN, ANP32B, ANXA1, ANXA2, APOE, ARHGDIA, ASNS, ATF3, ATP5F1D, AURKB, B2M, BASP1, BHLHE40, BIRC5, BSG, BTG1, BTG2, CALR, CCNB1,
CDC20, CDK1, CDKN1A, CEBPB, CEBPD, CELSR1, CENPF, CFL1, CIRBP, CITED2, CKB, CKS2, CLU, CORO1A, COTL1, CSTB, CTDSP2, CTSD, CXCR4, DBN1, DDIT4, DDOST, DDR2, DDX21, DDX5,
DEK, DNPEP, DPYSL2, DUSP1, DUSP6, DUT, EEF1A1, EEF1B2, EEF1D, EEF2, EGR1, ENO1, ENO2, EPRS1, EZR, FABP5, FANCA, FASN, FBL, FLNA, FLNB, FN1, FOS, FSCN1, FTH1,
GADD45B, GAPDH, GDF15, GNAS, GPI, GPX1, GRN, GSN, GSTP1, H1-0, H1-2, H1-4, H2AX, H2AZ1, H3-3B, HDGF, HMGA1, HMGB1, HMGB2, HMGN2, HNRNPA0, HNRNPA1, HNRNPA2B1, HNRNPAB, HNRNPC,
HNRNPD, HNRNPH1, HNRNPL, HNRNPM, HNRNPU, HOOK1, HOOK2, HSP90AA1, HSP90AB1, HSP90B1, HSPA1A, HSPA5, HSPA8, HSPB1, HSPD1, ID1, ID2, ID3, IDH2, IER2, IER3, IFITM3, IGFBP2, INSIG1, ISG15,
ITM2C, JUN, JUNB, JUND, JUP, KHSRP, KIF11, KIF2C, KLF2, KPNA2, LDHA, LDHB, LGALS1, LGALS3, LGALS3BP, LMNA, LMNB1, LRIG1, MARCKS, MARCKSL1, MCM2, MCM3, MCM4, MCM5, MCM6,
MCM7, MDK, MIF, MKI67, MLF2, MRPL41, MRPS12, MRPS7, MT2A, MTHFD2, MYC, MYH9, NAP1L1, NASP, NCOA3, NDRG1, NFKBIA, NOP53, NPM1, NUCLEOLIN, NUSAP1, ODC1, P4HB, PABPC1, PARP1,
PCBP1, PCBP2, PCNA, PFN1, PGK1, PHB2, PHGDH, PKM, PKN1, PLEC, PLK1, POLR1B, PPDPF, PPIA, PRC1, PRDX2, PRKCSH, PRNP, PSAP, PSAT1, PSMA7, PTBP1, PTMA, PXDN, RACK1,
RAN, RHOB, RPL10A, RPL12, RPL13, RPL13A, RPL14, RPL18, RPL18A, RPL19, RPL24, RPL27, RPL27A, RPL28, RPL29, RPL3, RPL31, RPL35, RPL36, RPL4, RPL5, RPL7A, RPL8, RPLP0, RPLP1,
RPLP2, RPS11, RPS14, RPS15, RPS16, RPS18, RPS19, RPS2, RPS20, RPS21, RPS24, RPS25, RPS3, RPS5, RPS6, RPS8, RPS9, RPSA, RRM2, S100A10, S100A6, SAT1, SERPINH1, SET, SFPQ,
SGK1, SH3BGRL3, SLC1A5, SLC2A1, SLC3A2, SLC7A5, SMC4, SMIM29, SNRPB, SOAT2, SOX4, SQSTM1, SRM, SRSF2, SRSF3, SRSF7, STMN1, TAGLN2, TFRC, THBS1, TINAGL1, TK1, TMPO, TMSB10, TOP2A,
TPI1, TPX2, TRAF3, TRIM28, TSC22D3, TUBA1A, TUBA1B, TUBA1C, TUBA4A, TUBB, TUBB2A, TUBB3, TUBB4B, TXNIP, UBE2C, UBE2S, UHRF1, VIM, YBX1, YWHAZ, ZFP36, ZFP36L1, ZFP36L2, ZYX
